Organism: Homo sapiens
Source: GenCC gene-disease validity submissions

Genes (2):
- CYB5A (cytochrome b5 type A): supportive (autosomal recessive, Orphanet) PMID:20080843
- CYP17A1 (cytochrome P450 family 17 subfamily A member 1): supportive (autosomal recessive, Orphanet) PMID:12466376

Disease: 46,XY disorder of sex development due to isolated 17,20-lyase deficiency
Identifier: MONDO:0019597
